Pathway: CLEC7A (Dectin-1) induces NFAT activation
Species: Rattus norvegicus
Database: Reactome, Enrichment Map gene sets
Identifier: R-RNO-5607763.1
Note: members projected from human orthologs

Genes (7):
Nfatc3, Ppp3r1, Calm3, Nfatc1, Ppp3cb, Ppp3ca, Nfatc2
